Organism: Homo sapiens
Source: Enrichr library PFOCR Pathways 2023
Set type: genes read from a pathway figure of a published paper
Resource: https://pfocr.wikipathways.org/

Genes (9):
CTLA4 SIRT1 SIRT2 SIRT3 SIRT4 SIRT5 SIRT6 SIRT7 TLR4

Set: PMC6671870 F5
Study: PMC6671870
